# short nasal bone

Organism: Mus musculus
Source: Mouse Genome Informatics, Mammalian Phenotype annotations of single-gene genotypes

reduced length of either of two rectangular bone plates forming the bridge of the nose

Genes whose perturbation gives this phenotype (41):
- Bmp5 (bone morphogenetic protein 5): Bmp5<se>/Bmp5<se> PMID:24539717
- Bey (bulgy-eye): Bey/Bey<+> PMID:9626498
- Wwp2 (WW domain containing E3 ubiquitin protein ligase 2): Wwp2<Gt(HMA140)Byg>/Wwp2<Gt(HMA140)Byg> PMID:21170031
- Fgfr1 (fibroblast growth factor receptor 1): Fgfr1<Hspy>/Fgfr1<+> PMID:15630379
- Fgf9 (fibroblast growth factor 9): Fgf9<Eks>/Fgf9<Eks> PMID:12140681
- Mir140 (microRNA 140): Mir140<tm1.1Asah>/Mir140<tm1.1Asah> PMID:20466812; Mir140<em1Tkob>/Mir140<em1Tkob> PMID:30804514
- Rai1 (retinoic acid induced 1): Rai1<tm1Jrl>/Rai1<tm1Jrl> PMID:15746153; Rai1<tm1Jrl>/Rai1<+> PMID:15746153
- Crebbp (CREB binding protein): Crebbp<tm2Pkb>/Crebbp<tm2Pkb> PMID:26730956
- Hspg2 (perlecan (heparan sulfate proteoglycan 2)): Hspg2<tm1Ref>/Hspg2<tm1Ref> PMID:10579729
- Dnmt3b (DNA methyltransferase 3B): Dnmt3b<tm6Enl>/Dnmt3b<tm6Enl> PMID:16501171
- Tmem94 (transmembrane protein 94): Tmem94<em1Mcvm>/Tmem94<em1Mcvm> PMID:30526868
- Tmco1 (transmembrane and coiled-coil domains 1): Tmco1<em1Smoc>/Tmco1<em1Smoc> PMID:27212239
- Bmp4 (bone morphogenetic protein 4): Bmp4<tm1Blh>/Bmp4<+> PMID:9268572
- Prkra (protein kinase, interferon inducible double stranded RNA dependent activator): Prkra<rep>/Prkra<rep> PMID:22194846; Prkra<rep>/Prkra<+> PMID:22194846
- Arid5b (AT-rich interaction domain 5B): Arid5b<Gt(ROSA)75Sor>/Arid5b<Gt(ROSA)75Sor> PMID:17143286
- Spry2 (sprouty RTK signaling antagonist 2): Spry2<tm1.1Mrt>/Spry2<tm1.1Mrt> PMID:34423857
- Slc10a7 (solute carrier family 10 (sodium/bile acid cotransporter family), member 7): Slc10a7<tm1a(EUCOMM)Hmgu>/Slc10a7<tm1a(EUCOMM)Hmgu> PMID:30082715
- Ptcra (pre T cell antigen receptor alpha): pta/pta PMID:15548583
- Ryk (receptor-like tyrosine kinase): Ryk<tm1Stac>/Ryk<tm1Stac> PMID:10932185
- Brd4 (bromodomain containing 4): Brd4<Gt(pGT1.8TM)ST132Nimr>/Brd4<+> PMID:11997514
- Dlx5 (distal-less homeobox 5): Dlx5<tm1Levi>/Dlx5<tm1Levi> PMID:10433909
- Alkbh1 (alkB homolog 1, histone H2A dioxygenase): Alkbh1<tm1Klng>/Alkbh1<tm1Klng> PMID:21072209
- Ror2 (receptor tyrosine kinase-like orphan receptor 2): Ror2<tm1Gdy>/Ror2<tm1Gdy> PMID:18353862; Ror2<tm1Anec>/Ror2<tm1Anec> PMID:18353862
- Tiparp (TCDD-inducible poly(ADP-ribose) polymerase): Tiparp<Gt(ROSA)79Sor>/Tiparp<Gt(ROSA)79Sor> PMID:17143286
- Hbs1l (Hbs1-like (S. cerevisiae)): Hbs1l<tm1a(KOMP)Wtsi>/Hbs1l<tm1a(KOMP)Wtsi> PMID:30707697
- Fgfr3 (fibroblast growth factor receptor 3): Fgfr3<tm2Wei>/Fgfr3<+> PMID:10200283; Fgfr3<tm1.1Aomw>/Fgfr3<tm1.1Aomw> PMID:19086028
- Psip1 (PC4 and SFRS1 interacting protein 1): Psip1<Gt(betageo)1Hgs>/Psip1<Gt(betageo)1Hgs> PMID:16980622
- Gt(ROSA)26Sor (gene trap ROSA 26, Philippe Soriano): Gt(ROSA)26Sor<tm1(Gphb5)Lmac>/Gt(ROSA)26Sor<+> PMID:15699348
- Baz1b (bromodomain adjacent to zinc finger domain, 1B): Baz1b<MommeD10>/Baz1b<MommeD10> PMID:19099580; Baz1b<MommeD10>/Baz1b<+> PMID:19099580
- Nkd1 (naked cuticle 1): Nkd1<tm1Kwha>/Nkd1<tm1Kwha> PMID:17438140
- Sh3pxd2b (SH3 and PX domains 2B): Sh3pxd2b<Gt(GST_1527_E5)Lex>/Sh3pxd2b<Gt(GST_1527_E5)Lex> PMID:20137777
- Col2a1 (collagen, type II, alpha 1): Col2a1<tm1Prc>/Col2a1<tm1Prc> PMID:11680679
- Prdm16 (PR domain containing 16): Prdm16<csp1>/Prdm16<csp1> PMID:20007998
- Phex (phosphate regulating endopeptidase homolog, X-linked): Phex<Hyp>/Y PMID:1962291; Phex<Hyp>/Phex<Hyp> PMID:1962291
- Prickle1 (prickle planar cell polarity protein 1): Prickle1<tm1.2Asw>/Prickle1<tm1.2Asw> PMID:25190059
- Gy (gyro deletion region): Gy/Y PMID:1962291
- Chst11 (carbohydrate sulfotransferase 11): Chst11<Gt(PT-1)1Wran>/Chst11<Gt(PT-1)1Wran> PMID:16079159
- Ankrd11 (ankyrin repeat domain 11): Ankrd11<Yod>/Ankrd11<+> PMID:17986521
- Lztr1 (leucine-zipper-like transcriptional regulator, 1): Lztr1<em2Tumg>/Lztr1<+> PMID:39352760
- Tgif1 (TGFB-induced factor homeobox 1): Tgif1<tm1.1Caw>/Tgif1<tm1.1Caw> PMID:23459932
- Schip1 (schwannomin interacting protein 1): Schip1<Gt(ROSA)77Sor>/Schip1<Gt(ROSA)77Sor> PMID:17143286

Identifier: MP:0004471
Synonyms: decreased nasal bone length
Parent terms: is a small nasal bone; is a short facial bone
